Organism: Homo sapiens
Source: Enrichr library Rare Diseases GeneRIF Gene Lists
Set type: genes associated with a disease
Resource: https://www.ncbi.nlm.nih.gov/gene/about-generif

Genes (12):
LZTS3, MAPK8IP2, MED12, MIR34A, MIR504, MIR7-1, RABL2A, RABL2B, SETDB1, SHANK3, UPF3B, ZDHHC9

Gene list: Phelan-McDermid syndrome
